Organism: Schizosaccharomyces pombe
Source: PomBase single-locus phenotype annotations

Genes whose perturbation gives this phenotype (2):
- hmt2 (sulfide-quinone oxidoreductase): hmt2delta (deletion, cell growth assay) PMID:11679064
- pcs2 (phytochelatin synthetase): pcs2delta (deletion, cell growth assay) PMID:19001374

Phenotype: sensitive to mercury
A phenotype observed in the vegetative growth phase of the life cycle in which cells show increased sensitivity to mercury ions. Cells stop growing (and may die) at a concentration of mercury ions that allows wild type cells to grow.
Identifier: FYPO:0000748
Synonyms: hypersensitive to mercury; sensitive to mercury during vegetative growth; sensitive to mercury ions
Parent terms: is a increased sensitivity to chemical during vegetative growth
